IER2 (Homo sapiens): relations recorded in curated interaction databases

IER2 interacts with AR (BIND) [PMID 16137620]; ATF2 (BIND) [PMID 15546613]; ATG12 (IntAct/BioGRID) [PMID 32296183]; BLVRA (BIND) [PMID 16137620]; BRCA2 (BioGRID) [PMID 26186194]; CARM1 (BIND) [PMID 16137620]; CDC6 (BIND) [PMID 16109380]; CDCA2 (IntAct/BioGRID) [PMID 26186194, 28514442, 33961781]; CLDN11 (BIND) [PMID 15924147]; CREBBP (BIND) [PMID 15829968]; CTNNB1 (BIND) [PMID 15829968]; E2F4 (BIND) [PMID 11799067, 15525513, 15782160]; ELAVL1 (BioGRID) [PMID 19322201]; EP300 (BIND) [PMID 16137620]; GALC (BioGRID) [PMID 26186194, 33961781]; GLE1 (IntAct/BioGRID) [PMID 26186194, 28514442, 33961781]; HDGFL2 (BioGRID) [PMID 26186194]; HMGA1 (BIND) [PMID 15924147]; HNRNPH1 (BioGRID) [PMID 26760575]; HSF2BP (IntAct/BioGRID) [PMID 32296183]; HSPA8 (IntAct/BioGRID) [PMID 28514442]; JUN (BIND) [PMID 15546613]; KAT5 (BIND) [PMID 15829968]; KDM5C (IntAct/BioGRID) [PMID 26186194, 28514442, 33961781]; KPNA3 (IntAct/BioGRID) [PMID 26186194, 28514442, 33961781].
IER2 interacts with KPNA4 (IntAct/BioGRID) [PMID 26186194, 28514442, 33961781]; MAX (BIND) [PMID 12808131]; MBD3 (BIND) [PMID 14633992]; MCM3AP (IntAct/BioGRID) [PMID 26186194, 28514442, 33961781]; MCM5 (BIND) [PMID 16109380]; MDM2 (BioGRID) [PMID 26186194]; MECP2 (BIND) [PMID 14633992]; MED1 (BIND) [PMID 16137620]; MYC (BIND) [PMID 12808131]; NCOA1 (BIND) [PMID 16137620]; NCOA2 (BIND) [PMID 16137620]; NCOA3 (BIND) [PMID 16137620]; NME2 (BioGRID) [PMID 33961781]; NSMCE4A (IntAct/BioGRID) [PMID 26186194, 28514442, 33961781]; NUP153 (BioGRID) [PMID 26186194, 33961781]; ORC1 (BIND) [PMID 16109380]; ORC2 (BIND) [PMID 15910003, 16109380]; ORC4 (BIND) [PMID 16109380]; PITX2 (IntAct/BioGRID) [PMID 26186194, 28514442, 33961781]; POLR2A (BIND) [PMID 15899964]; PPP2CA (BioGRID) [PMID 33961781]; PPP2CB (BioGRID) [PMID 33961781]; PPP2R1A (IntAct/BioGRID) [PMID 26186194, 28514442, 33961781]; PPP2R1B (IntAct/BioGRID) [PMID 26186194, 28514442, 33961781]; PPP2R2A (IntAct/BioGRID) [PMID 26186194, 28514442, 33961781].
IER2 interacts with PPP2R2B (BioGRID) [PMID 19156129, 33961781]; PPP2R2C (BioGRID) [PMID 33961781]; PPP2R2D (IntAct/BioGRID) [PMID 26186194, 28330616, 28514442, 33961781]; RANBP2 (BioGRID) [PMID 26186194]; RBL2 (BIND) [PMID 15525513]; RGPD8 (IntAct/BioGRID) [PMID 26186194, 28514442, 33961781]; RNF40 (BioGRID) [PMID 26186194]; RUVBL1 (BIND) [PMID 15829968]; SERPINB13 (BIND) [PMID 15829968]; SGO2 (IntAct/BioGRID) [PMID 26186194, 28514442, 33961781]; SP1 (BIND) [PMID 15838506]; TAF1 (BIND) [PMID 12808131, 15899964, 15988478]; TBP (BIND) [PMID 16137620]; TP53 (BIND) [PMID 16009130]; TP73 (BIND/IntAct/BioGRID) [PMID 15893728, 26186194, 28514442, 33961781]; TRIM27 (BioGRID) [PMID 26186194]; UTRN (BioGRID) [PMID 26186194]; XRCC5 (BIND) [PMID 15910003]; ZBTB40 (IntAct/BioGRID) [PMID 26186194, 28514442, 33961781]; ZC3H11A (IntAct/BioGRID) [PMID 26186194, 28514442].